# sclerosis of humeral diaphysis

Organism: Homo sapiens
Source: Harmonizome dataset GWASdb SNP-Phenotype Associations
Set type: phenotype
Association: gene-phenotype associations by manual GWAS curation
Measurement: genetic association by data aggregation from genome-wide association and other genetic association studies

Genes (365):
HLA-DRA, IL23R, STAT4, TSBP1, LPP, ATG16L1, NOTCH4, TNXB, BLTP1, OTUD3, ATXN2, ITGAM, HLA-DPA1, ERBB3, BAG6, TAP2, MCCD1, CARINH, HLA-F-AS1, EHMT2, CLEC16A, HLA-DMB, C2, NAA25, CD58,
NKX2-3, ETS1, CTSH, HLA-DQA2, HLA-DQB2, HLA-DRB4, IL13, EVI5, TAGAP, ZGPAT, CFB, TRAF1, TNFRSF1A, TNFSF14, AHI1, TNPO3, LACC1, BTNL2, PUS10, TNIP1, HLA-DQA1, TNFAIP3, GSDMB, CEP43, MST1,
MMEL1, BACH2, GLIS3, ANKRD55, CD86, SIRPG, IL2RA, HLA-DMA, CCR6, CD69, IFIH1, PRKD2, CYP24A1, METTL1, CDSN, PSORS1C1, POU5F1, CTLA4, CBLB, STAT3, SP140, PTPN2, TNFSF15, TCF19, SLC30A7,
KIF1B, BANK1, RNF5, BRD2, NCOA5, SPRED2, PPT2, CDKAL1, ZMIZ1, STAT2, LOC100506459, ITLN1, JAZF1, INAVA, ATXN2L, AGAP2, HORMAD2, SBNO2, DHX16, ICOSLG, AGER, TIMMDC1, MALT1, CD247, CD6,
IGF2, PHRF1, DKKL1, MAPK1, ZNF767P, SKAP2, ICOS, RNASEL, HLA-DPB1, PXK, PLEK, PVT1, ARHGAP31, CD40, CLECL1, CD226, SPATA2, MPV17L2, MERTK, C6orf15, ADAD1, SLC15A2, UBASH3A, BATF, CIMAP1B,
IL7R, CTNNA3, MLANA, ZFP90, LOC100506047, SLC44A4, IL17REL, MACIR, FAM107A, HLA-F, RPS6KB1, KCNMA1, ZBTB46, MANBA, SOX5, PRRC2A, HSPA1L, WHR1, MGAT5, EPS15L1, SKIC2, HCG22, HACE1, PRKRA, SPEF2,
LOC100294145, NELFE, SAE1, AK5, SUMF1, MSH5, MPHOSPH9, MYNN, SNHG28, TMEM39A, CLSTN2, SYK, GRB10, ARHGEF10, GPC5, PVR, ZNF433, KIF21B, VAV2, TRIM31, KANK1, MUCL3, LINC01551, ASAP1, PDZRN4,
CSMD1, LEKR1, NDFIP1, DNAJB11, RAPGEF5, RPL5, RREB1, RELN, FCRL3, NRXN1, MOG, C1GALT1, ALPK2, TRIM2, EGFL6, CHST12, PLCL2, NLRP11, CARMIL1, SLC24A3, TIAM1, TOGARAM2, TLL1, PCSK5, YWHAG,
MET, AXDND1, OPCML, TG, KPNB1, IL12A, LOC100506023, NCKAP5, GPR75-ASB3, SAMD12, VTI1A, POPDC3, POU2F3, FHIT, DDX39B, IMMP2L, HSDL1, ETV6, CDH18, PCDH7, DYSF, DIPK1A, ELMO1, ERBB4, PHACTR2,
HS6ST3, TRIM10, HDAC9, SDCBP2, NXN, TBC1D4, CLDN14, RNF213, PARD3B, TNKS, SMAD3, EFNA5, APBB1IP, MCTP2, CNDP2, GRM7, DGKQ, DPPA2, PKIA, HEMK1, RBMS3, CCHCR1, MAML3, GATC, CYFIP1,
NKAIN2, ALDH1A2, EVA1A, HSD17B2, CD300A, ZNF423, NSD1, CASK, COL27A1, SLIT3, NPHS2, DENND1A, ERG, TGFBR3, LRRC4C, PSORS1C2, ANKRD26P3, GRIK1, NRG1, GALNT17, CTNND2, STX8, E2F5, MAGEB10, TNP2,
RBFOX1, TRAPPC9, ST6GALNAC3, LOC388210, CACNA2D1, CPVL, MUC22, PTCHD1-AS, CPE, KSR2, ARHGEF12, CADM2, MUC21, SYN3, ZBTB20, CRACD, CPNE4, AACS, RIN2, BABAM2, ARHGEF3, TRIM26, ASB3, APOM, DNAAF4,
A2ML1, PLXNA2, CNTN6, ROBO2, OSBP2, NCF4, IL6, EPHA6, SFSWAP, LOC158435, RPS6KA1, ARHGAP17, PPP3CA, ZFP69, IL7, RAB3B, HNRNPLL, RRP1B, ALK, ARMC9, GFI1, AGBL1, KDM4C, TSPAN16, IRAK2,
GRIK4, GIMAP1-GIMAP5, DSCAML1, NOL10, TENM4, CENPM, AGPAT1, CHODL, RSPO2, NPAS3, C1QB, SUSD3, DOCK2, SORBS2, CADPS2, FBXO32, USP8, HPGDS, DNM3, LRRK1, UNC5B, PTGER3, CTNNA2, ICAM3, PDZD2,
CDH11, TTYH2, IL12RB2, HAPLN1, COL25A1, PAK5, TAFA1, MXD1, HDGFL3, DIAPH1, CYB5B, LOC440600, KLRB1, DSCAM, STK39

Link: http://jjwanglab.org/gwasdb/gwasdb2/gwasdb2/go_trait/HP:0003933
